Phenotype: normal occurrence of NETO
Species: Schizosaccharomyces pombe
Database: PomBase single-locus phenotype annotations
Description: A regulation phenotype observed in the vegetative growth phase of the life cycle in which the switch from the monopolar to bipolar mode of cell growth (new end take-off; NETO) occurs to the same extent as in wild-type cells.
Identifier: FYPO:0002657
Synonyms: normal frequency of NETO; normal NETO frequency; normal NETO occurrence; normal occurrence of cell growth mode switching, monopolar to bipolar; normal occurrence of NETO during vegetative growth; normal occurrence of new end take-off
Parent terms: is a regulation phenotype during vegetative growth

Genes whose perturbation gives this phenotype (3):
- naa25 (NatB N-acetyltransferase complex regulatory subunit Naa25): naa25delta (deletion, microscopy) PMID:20807799
- dma1 (mitotic spindle checkpoint ubiquitin ligase Dma1): dma1-I194A (amino_acid_mutation, Not assayed or wild type, Other) PMID:36138017
- pps1 (CDP-diacylglycerol-serine O-phosphatidyltransferase Pps1): pps1delta (deletion, microscopy) PMID:27852900
